Organism: Homo sapiens
Source: Harmonizome dataset GO Cellular Component Annotations 2015
Set type: cellular component

Genes (9):
- ALKBH4 (alkB homolog 4, lysine demethylase)
- ANLN (anillin, actin binding protein)
- DAG1 (dystroglycan 1)
- MAEA (macrophage erythroblast attacher, E3 ubiquitin ligase)
- MYH2 (myosin heavy chain 2)
- MYH9 (myosin heavy chain 9)
- PDXP (pyridoxal phosphatase)
- PSTPIP1 (proline-serine-threonine phosphatase interacting protein 1)
- UTRN (utrophin)

Gene set: contractile ring
A cytoskeletal structure composed of filamentous protein that forms beneath the membrane of many cells or organelles, in the plane of cell or organelle division. Ring contraction is associated with centripetal growth of the membrane that divides the cytoplasm of the two daughter cells or organelles. (Gene Ontology, GO_0070938)
Link: http://amigo.geneontology.org/amigo/term/GO:0070938
